microRNA: mmu-miR-466l-5p
Species: Mus musculus
Database: DIANA-TarBase v9

Targets supported by HITS-CLIP (71):
- Abtb2 (ankyrin repeat and BTB domain containing 2)
- Acap3 (ArfGAP with coiled-coil, ankyrin repeat and PH domains 3)
- Actb (actin, beta)
- Adnp (activity-dependent neuroprotective protein)
- Adora2b (adenosine A2b receptor)
- Alyref (Aly/REF export factor)
- Arl6ip1 (ADP-ribosylation factor-like 6 interacting protein 1)
- Brd8 (bromodomain containing 8)
- Calm1 (calmodulin 1)
- Ccny (cyclin Y)
- Chek2 (checkpoint kinase 2)
- Clstn1 (calsyntenin 1)
- Ddx17 (DEAD box helicase 17)
- Dll1 (delta like canonical Notch ligand 1)
- Eef2 (eukaryotic translation elongation factor 2)
- Eif2ak2 (eukaryotic translation initiation factor 2-alpha kinase 2)
- Eif3c (eukaryotic translation initiation factor 3, subunit C)
- Eif4g1 (eukaryotic translation initiation factor 4, gamma 1)
- Ercc6l (excision repair cross-complementing rodent repair deficiency complementation group 6 like)
- Gimap1 (GTPase, IMAP family member 1)
- Glg1 (golgi apparatus protein 1)
- Gm20716 (predicted gene 20716)
- Gnas (GNAS complex locus)
- Hnrnpl (heterogeneous nuclear ribonucleoprotein L)
- Hspa4 (heat shock protein family A (Hsp70) member 4)
- Ifngr2 (interferon gamma receptor 2)
- Il6st (interleukin 6 signal transducer)
- Kdm2a (lysine (K)-specific demethylase 2A)
- Klhdc3 (kelch domain containing 3)
- Krt6b (keratin 6B)
- Lgals7 (lectin, galactose binding, soluble 7)
- Lrrc8c (leucine rich repeat containing 8 family, member C)
- Mcm2 (minichromosome maintenance complex component 2)
- Mcm3 (minichromosome maintenance complex component 3)
- Mib1 (MIB E3 ubiquitin protein ligase 1)
- Mrps25 (mitochondrial ribosomal protein S25)
- Naa15 (N(alpha)-acetyltransferase 15, NatA auxiliary subunit)
- Ncoa3 (nuclear receptor coactivator 3)
- Nrf1 (nuclear respiratory factor 1)
- Ormdl3 (ORM1-like 3 (S. cerevisiae))
- Otud4 (OTU domain containing 4)
- Pak2 (p21 (RAC1) activated kinase 2)
- Phf6 (PHD finger protein 6)
- Pkn2 (protein kinase N2)
- Polr3e (polymerase (RNA) III (DNA directed) polypeptide E)
- Ppl (periplakin)
- Ptch1 (patched 1)
- Rab22a (RAB22A, member RAS oncogene family)
- Rgmb (repulsive guidance molecule family member B)
- Rnf111 (ring finger protein 111)
- Rnf222 (ring finger protein 222)
- Rragd (Ras-related GTP binding D)
- Serpinb9 (serine (or cysteine) peptidase inhibitor, clade B, member 9)
- Smad5 (SMAD family member 5)
- Snx5 (sorting nexin 5)
- Sphk2 (sphingosine kinase 2)
- Ssb (small RNA binding exonuclease protection factor La)
- Tent5a (terminal nucleotidyltransferase 5A)
- Tgfbr2 (transforming growth factor, beta receptor II)
- Tial1 (Tia1 cytotoxic granule-associated RNA binding protein-like 1)
- Tmsb4x (thymosin, beta 4, X chromosome)
- Tnfaip1 (tumor necrosis factor, alpha-induced protein 1 (endothelial))
- Tnrc6a (trinucleotide repeat containing 6a)
- Tnrc6b (trinucleotide repeat containing 6b)
- Trib1 (tribbles pseudokinase 1)
- Tsc22d2 (TSC22 domain family, member 2)
- Tspyl1 (testis-specific protein, Y-encoded-like 1)
- Ttll12 (tubulin tyrosine ligase-like family, member 12)
- Ubr2 (ubiquitin protein ligase E3 component n-recognin 2)
- Zbtb41 (zinc finger and BTB domain containing 41)
- Zfp281 (zinc finger protein 281)
